# Lung_not_cancer_Golpon04_4genes

Organism: Homo sapiens
Source: GeneSigDB
Tissue: Lung not cancer
Study organism: Human
Platform: affy_HuGeneFL
Source paper: PMID 15284076, Table31

Table 3. Gene transcripts decreased in abundance in emphysema and alpha1-antitrypsin deficiency?related emphysema

Genes (4):
- RO60 (Ro60, Y RNA binding protein)
- ATP2B1 (ATPase plasma membrane Ca2+ transporting 1)
- RB1CC1 (RB1 inducible coiled-coil 1)
- CLDN5 (claudin 5)
